Helicobacter mustelae 12198: curated Gene Ontology annotations
Source: UniProt-GOA
Evidence codes: EXP inferred from experiment; IEP expression pattern; IMP mutant phenotype; IPI physical interaction

negative regulation of DNA-templated transcription (biological process, GO:0045892)
- nikR (Putative nickel-responsive regulator): involved in, IEP PMID:19894125

positive regulation of DNA-templated transcription (biological process, GO:0045893)
- nikR: involved in, EXP PMID:19894125; involved in, IEP PMID:19894125

protein-DNA complex (cellular component, GO:0032993)
- nikR: part of, IMP PMID:19894125

DNA-binding transcription repressor activity (molecular function, GO:0001217)
- nikR: enables, IMP PMID:19894125

identical protein binding (molecular function, GO:0042802)
- ureA2 (urease): enables, IPI with UniProtKB:D3UJ81 PMID:23582331

protein binding (molecular function, GO:0005515)
- ureA2: enables, IPI with UniProtKB:D3UJ80 PMID:21788478; enables, IPI with UniProtKB:D3UJ80 PMID:23582331
- ureB (Urease subunit beta): enables, IPI with UniProtKB:D3UJ81 PMID:21788478; enables, IPI with UniProtKB:D3UJ81 PMID:23582331

transcription cis-regulatory region binding (molecular function, GO:0000976)
- nikR: enables, IMP PMID:19894125
